Transcription factor: Sox15 (SRY (sex determining region Y)-box 15)
Species: Mus musculus
Database: TransmiR v3, ChIP-seq

Level 1: binding at a predicted promoter (5):
mmu-mir-873b mmu-mir-6236 mmu-mir-883b mmu-mir-101c mmu-mir-3076
